# glycogen metabolic process

Organism: Homo sapiens
Source: Harmonizome dataset GO Biological Process Annotations 2025
Set type: biological process
Association: gene-biological process associations from curated gene annotations
Measurement: association by literature curation

The chemical reactions and pathways involving glycogen, a polydisperse, highly branched glucan composed of chains of D-glucose residues in alpha-(1->4) glycosidic linkage, joined together by alpha-(1->6) glycosidic linkages. (Gene Ontology, GO_0005977)

Genes (21):
AGL, G6PC1, GAA, GBE1, GSK3B, GYG1, GYG2, GYS1, GYS2, NHLRC1, NR1D1, PER2, PHKG1, PHKG2, PPP1R3C, PRKAG2, PYGB, PYGL, PYGM, STBD1, UGP2

Link: http://amigo.geneontology.org/amigo/term/GO:0005977
